Organism: Homo sapiens
Source: Enrichr library BioPlex 2017
Set type: proteins that physically interact with the named protein or belong to its complex
Resource: http://bioplex.hms.harvard.edu/

Genes (33):
ACOT8, ALDH2, ARHGAP12, CCDC148, CCRL2, DDX17, DDX31, EAPP, FN3KRP, FRMD1, GDPD1, GKN1, GTF2B, HBM, ICE2, INPP5A, ITPRID2, KIR2DS2, NPB, PCK2, PLEKHG6, POLL, PRAP1, RCAN1, RCAN2,
SNRPF, SNX27, TMEM237, TSFM, UQCRQ, ZBBX, ZCCHC17, ZNF491

Set: IGHA1
